protein localization to Golgi apparatus (GO:0034067)
Saccharomyces cerevisiae, YeastEnrichr library GO Biological Process 2018

Set type: genes annotated to a Gene Ontology biological process

Genes (17):
DID4, VPS15, VPS27, VPS36, VPS13, SVP26, VPS74, PEP8, VPS4, IRE1, VPS35, ARL1, SYT1, VPS5, ARL3, SYS1, VPS1
